Organism: Sus scrofa
Source: Gene Ontology annotations
Aspect: molecular function
Evidence codes: IBA biological aspect of ancestor; IEA electronic annotation

Genes annotated directly (1):
- CAMKMT: enables, IEA; IBA

GO term: calmodulin-lysine N-methyltransferase activity
Catalysis of the reaction: S-adenosyl-L-methionine + calmodulin L-lysine = S-adenosyl-L-homocysteine + calmodulin N6-methyl-L-lysine.
Identifier: GO:0018025
Parent terms: is a protein-lysine N-methyltransferase activity
